Relations of Homo sapiens GCC2 in MSigDB transcription factor motif sets, through Pathway Commons

GCC2 has its expression controlled by ELK1; FOXO4; HNF4A.